Compound: PD063247
Species: Homo sapiens
Database: Probes & Drugs

Targets (4):
- BLM (BLM RecQ like helicase): biochemical pActivity 5.0
- PMP22 (peripheral myelin protein 22): biochemical pActivity 4.17
- OPRK1 (opioid receptor kappa 1): biochemical pActivity 7.96
- OPRM1 (opioid receptor mu 1): biochemical pActivity 5.73
